carboxylesterase activity
Gallus gallus, Gene Ontology annotations

Catalysis of the reaction: a carboxylic ester + H2O = a carboxylate + an alcohol + H+.

Identifier: GO:0106435
Parent terms: is a carboxylic ester hydrolase activity
Aspect: molecular function
Evidence codes: IBA biological aspect of ancestor; IEA electronic annotation

Genes annotated directly (3):
- CES1L1 (carboxylesterase 1 like 1): enables, IEA; IBA
- CES1L2 (carboxylesterase 1 like 2): enables, IEA; IBA
- LOC415787: enables, IEA; IBA

Genes annotated directly: enables, IEA (6):
- A0A8V0X5B8
- TNFAIP6 (TNF alpha induced protein 6)
- A0A8V1ANK8
- CEL (carboxyl ester lipase)
- BCHE (butyrylcholinesterase)
- ALDH2 (aldehyde dehydrogenase 2 family member)
